GAGE5
Homo sapiens, Harmonizome dataset Pathway Commons Protein-Protein Interactions

G antigen 5. This gene belongs to a family of genes that are expressed in a variety of tumors but not in normal tissues, except for the testis. The sequences of the family members are highly related but differ by scattered nucleotide substitutions. The antigenic peptide YYWPRPRRY, which is also encoded by several other family members, is recognized by autologous cytolytic T lymphocytes. [provided by RefSeq, Jul 2008] (NCBI Entrez Gene Database, 2577)

Link: http://www.ncbi.nlm.nih.gov/gene/2577
Set type: interacting protein
Association: protein-protein associations from low-throughput or high-throughput protein-protein interaction data
Measurement: association by data aggregation

Genes (3):
TERF2IP, GMCL1, GMCL2
